neuron of aristal sensillum
Drosophila melanogaster, Alliance of Genome Resources curated wild-type expression

Sensory neuron with its sensory dendrite in an aristal sensillum. Each sensillum contains two of these neurons, which detect changes in temperature and project via the aristal nerve, then the antennal nerve, to the antennal lobe (Stocker et al., 1983; Budelli et al., 2019).

Identifier: FBbt:00004186
Parent terms: is a adult thermosensory neuron; is a adult antennal lobe receptor neuron; part of adult peripheral nervous system
Child terms with annotated genes: aristal sensory neuron VP2 (5); aristal sensory neuron VP3 (4)

Genes expressed here (4):
- Ir21a (Ionotropic receptor 21a): (adult stage, RNA in situ) PMID:19135896
- Ir25a (Ionotropic receptor 25a): (adult stage, immunohistochemistry) PMID:21220098; (adult stage, in situ reporter) PMID:27161501; 2 more
- pdm2 (POU domain protein 2): (adult stage, in situ reporter) PMID:35780140
- Tmc (Transmembrane channel-like): (adult stage, in situ reporter) PMID:27298354

Further genes annotated to more specific terms (4):
brv1, Gr28a, Gr28b, Ir93a
